# multivesicular body (GO:0005771)

Organism: Mus musculus
Source: miEAA, GO Annotations indirect mature

microRNAs (80):
- mmu-miR-29a-3p
- mmu-miR-3085-3p
- mmu-miR-709
- mmu-miR-340-5p
- mmu-miR-3572-3p
- mmu-miR-129-2-3p
- mmu-miR-466i-3p
- mmu-miR-712-5p
- mmu-miR-669a-3p
- mmu-miR-10b-5p
- mmu-miR-1912-3p
- mmu-miR-3472
- mmu-miR-1195
- mmu-miR-3470a
- mmu-miR-3062-5p
- mmu-miR-7234-5p
- mmu-miR-376b-3p
- mmu-miR-219a-5p
- mmu-miR-7b-5p
- mmu-miR-211-5p
- mmu-miR-425-5p
- mmu-miR-29b-3p
- mmu-miR-155-5p
- mmu-miR-3970
- mmu-miR-3105-5p
- mmu-miR-362-3p
- mmu-miR-29c-3p
- mmu-miR-328-3p
- mmu-miR-3112-5p
- mmu-miR-329-3p
- mmu-miR-3473c
- mmu-miR-204-5p
- mmu-miR-669a-3-3p
- mmu-miR-684
- mmu-miR-3064-5p
- mmu-miR-124-3p
- mmu-miR-206-3p
- mmu-miR-339-5p
- mmu-miR-466f-3p
- mmu-miR-669c-3p
- mmu-miR-874-3p
- mmu-miR-202-5p
- mmu-miR-669o-3p
- mmu-miR-3069-5p
- mmu-miR-377-3p
- mmu-miR-19b-3p
- mmu-miR-222-3p
- mmu-miR-129-5p
- mmu-miR-665-3p
- mmu-miR-3089-5p
- mmu-miR-324-3p
- mmu-miR-7013-3p
- mmu-miR-706
- mmu-miR-362-5p
- mmu-miR-24-3p
- mmu-miR-804
- mmu-miR-327
- mmu-miR-1896
- mmu-miR-199a-5p
- mmu-miR-1a-3p
- mmu-miR-10a-5p
- mmu-miR-467f
- mmu-miR-26a-5p
- mmu-miR-5134-5p
- mmu-miR-15a-5p
- mmu-miR-301b-3p
- mmu-miR-331-3p
- mmu-miR-129-1-3p
- mmu-miR-298-5p
- mmu-miR-876-5p
- mmu-miR-343
- mmu-miR-672-3p
- mmu-miR-7214-5p
- mmu-miR-466q
- mmu-miR-181a-5p
- mmu-miR-1264-3p
- mmu-miR-329-5p
- mmu-miR-195a-5p
- mmu-miR-1958
- mmu-miR-186-5p
